peeling skin syndrome 4
Homo sapiens, GenCC gene-disease validity submissions

Identifier: MONDO:0011937

Genes (1):
- CSTA (cystatin A): moderate (autosomal recessive, Ambry Genetics); strong (autosomal recessive, Genomics England PanelApp); strong (autosomal recessive, Labcorp Genetics (formerly Invitae)) PMID:21944047 PMID:23534700; strong (autosomal recessive, G2P) PMID:21944047 PMID:23534700
